# glycolate transmembrane transport

Organism: Arabidopsis thaliana
Source: Gene Ontology annotations
Aspect: biological process
Evidence codes: IEA electronic annotation; IMP mutant phenotype

The process in which glycolate is transported across a membrane. Glycolate is the anion of hydroxyethanoic acid (glycolic acid).

Genes annotated directly (2):
- LrgB (uncharacterized protein): involved in, IMP PMID:23382251
- AT4G22840 (Sodium Bile acid symporter family): involved in, IEA

Identifier: GO:0097339
Synonyms: glycolate membrane transport
Parent terms: is a glycolate transport; is a carboxylic acid transmembrane transport
